Organism: Mus musculus
Source: miEAA, miRWalk GO mature

microRNAs (47):
- mmu-let-7b-5p
- mmu-miR-122-5p
- mmu-miR-124-3p
- mmu-miR-128-3p
- mmu-mir-132
- mmu-miR-132-3p
- mmu-miR-133a-3p
- mmu-miR-134-5p
- mmu-miR-136-5p
- mmu-miR-140-5p
- mmu-miR-142a-3p
- mmu-miR-145a-5p
- mmu-miR-155-5p
- mmu-miR-15a-5p
- mmu-miR-16-5p
- mmu-miR-17-5p
- mmu-miR-181a-5p
- mmu-miR-190a-5p
- mmu-miR-196a-5p
- mmu-miR-19b-3p
- mmu-miR-1a-3p
- mmu-miR-203-3p
- mmu-miR-214-3p
- mmu-miR-21a-5p
- mmu-miR-223-3p
- mmu-miR-23a-3p
- mmu-miR-24-3p
- mmu-miR-26a-5p
- mmu-miR-27b-3p
- mmu-miR-301b-3p
- mmu-miR-30e-5p
- mmu-miR-324-3p
- mmu-miR-340-5p
- mmu-miR-34a-5p
- mmu-miR-34b-5p
- mmu-miR-362-5p
- mmu-miR-363-3p
- mmu-miR-425-5p
- mmu-miR-451a
- mmu-miR-494-3p
- mmu-miR-495-3p
- mmu-miR-7578
- mmu-miR-758-3p
- mmu-miR-7b-5p
- mmu-miR-9-5p
- mmu-miR-92a-3p
- mmu-miR-93-5p

microRNA set: GO0001077 rna polymerase ii binding in positive regulation of transcription
